# R5B(WBbt:0008401)

Organism: Caenorhabditis elegans
Source: WormEnrichr library Anatomic Associations WormBase 2018
Set type: genes associated with an anatomical structure

Genes (32):
- bbs-8 (Tetratricopeptide repeat protein 8)
- che-13 (Intraflagellar transport protein che-13)
- ldb-1 (LIM domain-binding protein 1;LIM interaction domain-containing protein)
- sop-3 (Mediator complex subunit 1;Mediator of RNA polymerase II transcription subunit 1.1)
- pkd-2 (Polycystin-2)
- klp-6 (Kinesin-like protein)
- lov-1 (Location of vulva defective 1)
- unc-130 (Forkhead box protein unc-130)
- nphp-1 (Nephrocystin-1-like protein)
- bbs-5 (BBSome complex member bbs-5)
- osm-5 (Intraflagellar transport protein 88 homolog)
- cwp-5 (Coexpressed With Polycystins)
- ceh-13 (Homeobox protein ceh-13)
- atp-2 (ATP synthase subunit beta, mitochondrial)
- eat-20 (Abnormal pharyngeal pumping eat-20)
- osm-9 (Ion transport domain-containing protein)
- nphp-4 (uncharacterized protein)
- gly-2 (Alpha-1,6-mannosylglycoprotein 6-beta-N-acetylglucosaminyltransferase)
- bbs-2 (BBSome complex member bbs-2)
- flp-17 (FMRF-Like Peptide)
- mec-6 (Mechanosensory abnormality protein 6)
- mab-20 (Semaphorin-2A)
- ins-2 (putative insulin-like peptide beta-type 2)
- flp-6 (QQDSEVEREMM)
- osm-12 (BBSome complex member bbs-7)
- arl-13 (ADP-ribosylation factor-like protein 13B)
- arl-6 (ADP-ribosylation factor-like protein 6)
- flp-5 (GAKFIRF-amide)
- mab-3 (Protein male abnormal 3)
- bbs-1 (BBSome complex member BBS1)
- che-2 (WD_REPEATS_REGION domain-containing protein)
- stam-1 (Signal transducing adapter molecule 1)
